Relations of Homo sapiens STT3B in curated interaction databases, through Pathway Commons

STT3B interacts with ABCC1 (BioGRID) [PMID 22939629]; ABL2 (IntAct) [PMID 35384245]; ACP3 (BioGRID) [PMID 28675297]; AKAP1 (BioGRID) [PMID 34079125]; ANKRD17 (BioGRID) [PMID 35271311]; ANO7 (BioGRID) [PMID 32176628]; APBB1 (BioGRID) [PMID 35271311]; ARF6 (BioGRID) [PMID 34079125]; ARHGEF5 (IntAct) [PMID 35384245]; ASAP1 (IntAct) [PMID 35384245]; ASXL2 (BioGRID) [PMID 35271311]; ATP2A1 (BioGRID) [PMID 34079125]; AUP1 (BioGRID) [PMID 21857022]; B3GAT1 (BioGRID) [PMID 34079125]; BACH1 (BioGRID) [PMID 35271311]; BCAP31 (BioGRID) [PMID 34079125]; BET1 (IntAct/BioGRID) [PMID 29568061]; BIRC3 (BioGRID) [PMID 30948266]; BUB1B (BioGRID) [PMID 35271311]; CA9 (BioGRID) [PMID 28692057]; CACNA2D1 (BioGRID) [PMID 22939629]; CALR3 (BioGRID) [PMID 31056421, 34079125]; CALU (BioGRID) [PMID 34079125]; CANX (IntAct/BioGRID) [PMID 29568061, 35271311, 35384245]; CCDC47 (BioGRID) [PMID 35271311].
STT3B interacts with CD27 (BioGRID) [PMID 33961781]; CDC34 (BioGRID) [PMID 29564676, 33961781]; CDC42 (BioGRID) [PMID 31871319]; CDCA3 (IntAct) [PMID 35384245]; CFAP74 (IntAct/BioGRID) [PMID 30021884]; CFTR (IntAct) [PMID 36012204]; CHTOP (IntAct) [PMID 35384245]; CKAP4 (IntAct/BioGRID) [PMID 34079125, 35384245]; CLCC1 (IntAct) [PMID 35384245]; CLEC4E (BioGRID) [PMID 34709727]; CLPTM1 (IntAct/BioGRID) [PMID 27173435]; COL12A1 (IntAct) [PMID 35384245]; COPS5 (BioGRID) [PMID 31950832]; CORO1C (BioGRID) [PMID 22939629]; CTC1 (BioGRID) [PMID 35271311]; CTSB (BioGRID) [PMID 34709727]; CTSS (BioGRID) [PMID 34709727]; CYP2C9 (BioGRID) [PMID 34079125]; DAD1 (IntAct/BioGRID) [PMID 31831667, 35271311]; DBX2 (IntAct/BioGRID) [PMID 30021884]; DDOST (IntAct/BioGRID) [PMID 22939629, 26344197, 31831667, 35271311]; DDR2 (IntAct/BioGRID) [PMID 35384245]; DDRGK1 (IntAct/BioGRID) [PMID 32807901, 35384245]; DERL1 (BioGRID) [PMID 34079125]; DHFR2 (BioGRID) [PMID 34079125].
STT3B interacts with DMXL1 (BioGRID) [PMID 35271311]; DNAJB11 (BioGRID) [PMID 33957083]; DNAJB12 (BioGRID) [PMID 33957083]; DNAJB9 (BioGRID) [PMID 33957083]; DNAJC1 (BioGRID) [PMID 33957083]; DNAJC10 (BioGRID) [PMID 33957083]; DNAJC16 (BioGRID) [PMID 33957083]; DNAJC22 (BioGRID) [PMID 33957083]; DNAJC25 (BioGRID) [PMID 33957083]; DNAJC3 (BioGRID) [PMID 33957083]; DNAJC30 (BioGRID) [PMID 33957083]; DPP4 (BioGRID) [PMID 34709727]; DPYSL2 (BioGRID) [PMID 35271311]; DSG2 (BioGRID) [PMID 35271311]; EDEM1 (BioGRID) [PMID 32423001]; EDEM3 (BioGRID) [PMID 28366632]; EEF1G (BioGRID) [PMID 35271311]; EIF2AK3 (BioGRID) [PMID 35271311]; ELOVL5 (BioGRID) [PMID 34079125]; EMC1 (BioGRID) [PMID 27342126, 35271311]; EMC2 (BioGRID) [PMID 27342126, 35271311]; EMC8 (BioGRID) [PMID 35271311]; EMD (BioGRID) [PMID 34079125, 35271311]; EML5 (IntAct/BioGRID) [PMID 30021884]; EP300 (BioGRID) [PMID 33742100].
STT3B interacts with EPHA10 (IntAct/BioGRID) [PMID 35384245]; EPHA2 (IntAct) [PMID 35384245]; ERGIC1 (BioGRID) [PMID 34079125]; ERGIC2 (BioGRID) [PMID 34079125]; ESR1 (IntAct/BioGRID) [PMID 31527615]; EVC2 (IntAct/BioGRID) [PMID 26638075]; FAM171B (IntAct) [PMID 35384245]; FAS (BioGRID) [PMID 34917906]; FBF1 (IntAct/BioGRID) [PMID 26638075]; FBXO32 (BioGRID) [PMID 33462405]; FBXO6 (BioGRID) [PMID 22268729, 32409323]; FBXW7 (BioGRID) [PMID 33658012]; FKBP8 (BioGRID) [PMID 32877691, 35271311]; GBP5 (IntAct/BioGRID) [PMID 30021884]; GJD3 (BioGRID) [PMID 34079125]; GNAI3 (IntAct) [PMID 35384245]; GORASP2 (IntAct) [PMID 35384245]; GPR182 (BioGRID) [PMID 33961781]; GRB2 (IntAct) [PMID 35384245]; GTSE1 (IntAct) [PMID 35384245]; H4C1 (BioGRID) [PMID 30804502]; H4C11 (BioGRID) [PMID 30804502]; H4C12 (BioGRID) [PMID 30804502]; H4C13 (BioGRID) [PMID 30804502]; H4C14 (BioGRID) [PMID 30804502].
STT3B interacts with H4C15 (BioGRID) [PMID 30804502]; H4C16 (BioGRID) [PMID 30804502]; H4C2 (BioGRID) [PMID 30804502]; H4C3 (BioGRID) [PMID 30804502]; H4C4 (BioGRID) [PMID 30804502]; H4C5 (BioGRID) [PMID 30804502]; H4C6 (BioGRID) [PMID 30804502]; H4C8 (BioGRID) [PMID 30804502]; H4C9 (BioGRID) [PMID 30804502]; HADHA (BioGRID) [PMID 22939629]; HIRIP3 (BioGRID) [PMID 35271311]; HLA-H (IntAct) [PMID 35384245]; HSCB (IntAct/BioGRID) [PMID 28380382]; HSD17B11 (BioGRID) [PMID 34079125]; HSD3B7 (BioGRID) [PMID 34079125]; HSP90B1 (BioGRID) [PMID 35271311]; HSPA5 (BioGRID) [PMID 33957083]; INCA1 (IntAct/BioGRID) [PMID 32296183]; INSR (IntAct/BioGRID) [PMID 35384245]; ISG15 (IntAct) [PMID 26259872]; JPH1 (IntAct) [PMID 35384245]; KAT6A (BioGRID) [PMID 35271311]; KAT7 (BioGRID) [PMID 35271311]; KCNK3 (IntAct) [PMID 36012204]; KRAS (IntAct/BioGRID) [PMID 30194290, 30639242].
STT3B interacts with KRTCAP2 (BioGRID) [PMID 22266900]; LAMP1 (IntAct/BioGRID) [PMID 29568061, 34079125]; LAMP2 (BioGRID) [PMID 34079125]; LAMP3 (BioGRID) [PMID 34079125]; LAS1L (BioGRID) [PMID 35271311]; LIN28A (IntAct) [PMID 34816099]; LMAN1 (BioGRID) [PMID 34079125]; LMBR1L (BioGRID) [PMID 31073040]; LMNA (BioGRID) [PMID 34079125]; LMNB1 (BioGRID) [PMID 34079125]; LNPK (BioGRID) [PMID 34079125]; LRRC31 (BioGRID) [PMID 33005030]; LRRC59 (BioGRID) [PMID 34079125]; LRRK2 (IntAct) [PMID 31046837]; MAGT1 (IntAct/BioGRID) [PMID 22939629, 26344197, 28720733, 31831667, 35271311]; MAP4K5 (IntAct) [PMID 35384245]; MAPT (IntAct) [PMID 35063084]; MARCKS (BioGRID) [PMID 34079125]; MCM7 (IntAct) [PMID 23764002]; MID1 (BioGRID) [PMID 35271311]; MLEC (IntAct/BioGRID) [PMID 27173435, 31831667, 35271311]; MLKL (BioGRID) [PMID 36736316]; MYBL2 (BioGRID) [PMID 35271311]; NCLN (BioGRID) [PMID 35271311]; NEK7 (IntAct) [PMID 26496610].
STT3B interacts with NFXL1 (IntAct) [PMID 35384245]; NPC1 (BioGRID) [PMID 33144569]; NRAS (IntAct/BioGRID) [PMID 30194290]; NTRK1 (BioGRID) [PMID 25921289]; NTRK3 (IntAct/BioGRID) [PMID 35384245]; NUP155 (BioGRID) [PMID 34079125]; OST4 (IntAct/BioGRID) [PMID 23606741, 31831667, 35271311]; OTULINL (BioGRID) [PMID 31056421]; P2RY6 (IntAct/BioGRID) [PMID 30833792]; PANX1 (BioGRID) [PMID 34079125]; PARP1 (BioGRID) [PMID 35013556]; PDIA4 (BioGRID) [PMID 34079125]; PGRMC1 (BioGRID) [PMID 35271311]; PGRMC2 (BioGRID) [PMID 35271311]; PHKA2 (IntAct/BioGRID) [PMID 30021884]; PIAS1 (BioGRID) [PMID 35271311]; PICALM (BioGRID) [PMID 35271311]; PLD4 (BioGRID) [PMID 35007762]; PLEKHA4 (BioGRID) [PMID 31091453]; PLP2 (BioGRID) [PMID 22939629]; PMAIP1 (BioGRID) [PMID 32913203]; POMK (IntAct/BioGRID) [PMID 32707033]; POR (BioGRID) [PMID 35271311]; PRKCSH (BioGRID) [PMID 33961781]; PRKN (BioGRID) [PMID 35256949, 35509820].
STT3B interacts with PTPN1 (BioGRID) [PMID 32877691]; PTRH2 (BioGRID) [PMID 22939629]; PXMP2 (BioGRID) [PMID 34079125]; RAB11A (IntAct/BioGRID) [PMID 29568061, 34079125]; RAB11FIP5 (IntAct) [PMID 35384245]; RAB2A (BioGRID) [PMID 34079125, 35271311]; RAB3B (BioGRID) [PMID 34079125]; RAB4A (BioGRID) [PMID 34079125]; RAB5C (BioGRID) [PMID 34079125]; RAB7A (IntAct/BioGRID) [PMID 26496610, 34432599]; RAB9A (BioGRID) [PMID 34079125]; RAC1 (BioGRID) [PMID 31871319]; RAC2 (BioGRID) [PMID 31871319]; RAC3 (BioGRID) [PMID 31871319]; RB1CC1 (BioGRID) [PMID 34226595]; RBM14 (BioGRID) [PMID 35271311]; RHBDD1 (BioGRID) [PMID 31177093]; RHBDF2 (BioGRID) [PMID 31177093]; RHOA (BioGRID) [PMID 31871319]; RHOC (BioGRID) [PMID 31871319]; RHOD (BioGRID) [PMID 31871319]; RHOF (BioGRID) [PMID 31871319]; RHOG (BioGRID) [PMID 31871319]; RHOH (BioGRID) [PMID 31871319]; RHOJ (BioGRID) [PMID 31871319].
STT3B interacts with RHOV (BioGRID) [PMID 31871319]; RMDN3 (BioGRID) [PMID 32877691]; RND2 (BioGRID) [PMID 31871319]; RNF10 (BioGRID) [PMID 35271311]; RNF4 (BioGRID) [PMID 29180619]; ROR2 (IntAct/BioGRID) [PMID 35384245]; RPL31 (BioGRID) [PMID 34079125]; RPN1 (IntAct/BioGRID) [PMID 19167329, 22939629, 26344197, 30021884, 31831667, 32788342 and 2 more]; RPN2 (IntAct/BioGRID) [PMID 22939629, 31831667, 33961781, 34079125, 35271311, 36168628]; RPS15 (BioGRID) [PMID 22939629]; RPS19 (BioGRID) [PMID 22939629]; RXYLT1 (IntAct/BioGRID) [PMID 30021884]; SCD (BioGRID) [PMID 35271311]; SEC23B (BioGRID) [PMID 35271311]; SEC24B (BioGRID) [PMID 35271311]; SEC61B (BioGRID) [PMID 34079125]; SEC62 (BioGRID) [PMID 34079125]; SEC63 (BioGRID) [PMID 33957083]; SIX1 (BioGRID) [PMID 35271311]; SLC16A11 (IntAct) [PMID 28666119]; SLC22A9 (BioGRID) [PMID 33961781]; SLC25A46 (BioGRID) [PMID 32877691]; SOX2 (BioGRID) [PMID 34732716]; SPTLC1 (BioGRID) [PMID 35271311]; SRPRA (IntAct) [PMID 35384245].
STT3B interacts with SRPRB (IntAct) [PMID 35384245]; SRSF7 (BioGRID) [PMID 22939629]; SSR1 (BioGRID) [PMID 34079125]; SSR4 (BioGRID) [PMID 35271311]; ST7 (BioGRID) [PMID 29395067]; STAU1 (BioGRID) [PMID 30948266, 36232890]; STAU2 (BioGRID) [PMID 35271311]; STIM1 (IntAct/BioGRID) [PMID 34079125, 35384245]; STIM2 (IntAct) [PMID 35384245]; STING1 (IntAct/BioGRID) [PMID 21903422]; STT3A (BioGRID) [PMID 35271311]; STX4 (BioGRID) [PMID 34079125]; STX7 (BioGRID) [PMID 34079125]; SUPT6H (BioGRID) [PMID 35271311]; SUPV3L1 (IntAct) [PMID 35384245]; SYNCRIP (BioGRID) [PMID 22939629]; SYNE3 (BioGRID) [PMID 34079125]; TACC1 (IntAct) [PMID 35384245]; TBC1D22A (IntAct/BioGRID) [PMID 30021884]; TCTN1 (IntAct/BioGRID) [PMID 26638075]; TCTN2 (IntAct/BioGRID) [PMID 26638075, 27173435]; TCTN3 (IntAct/BioGRID) [PMID 26638075]; TGOLN2 (IntAct/BioGRID) [PMID 29568061, 35696571]; TIA1 (BioGRID) [PMID 35271311]; TINF2 (IntAct/BioGRID) [PMID 30021884].
STT3B interacts with TIPARP (BioGRID) [PMID 35439318]; TMEM106B (BioGRID) [PMID 33545068]; TMEM216 (IntAct/BioGRID) [PMID 26638075]; TMEM258 (IntAct/BioGRID) [PMID 26472760, 31831667]; TMEM67 (IntAct/BioGRID) [PMID 26638075]; TMPO (BioGRID) [PMID 34079125]; TMT1A (BioGRID) [PMID 34079125]; TONSL (BioGRID) [PMID 35271311]; TOR1AIP1 (BioGRID) [PMID 35271311]; TP53 (BioGRID) [PMID 32807901]; TRIM25 (BioGRID) [PMID 29117863]; TRIM67 (BioGRID) [PMID 36215168]; TTN (IntAct/BioGRID) [PMID 30021884]; TUSC3 (BioGRID) [PMID 33961781, 35271311]; TYRO3 (IntAct/BioGRID) [PMID 35384245]; UBXN4 (BioGRID) [PMID 35271311]; UNC93B1 (BioGRID) [PMID 21903422]; UNK (BioGRID) [PMID 25737280]; USP6NL (IntAct) [PMID 35384245]; VAPA (IntAct/BioGRID) [PMID 26496610, 34079125, 35271311]; VIRMA (BioGRID) [PMID 29507755]; VRK2 (BioGRID) [PMID 35271311]; ZC3HAV1 (BioGRID) [PMID 35271311]; ZRANB1 (BioGRID) [PMID 35944360].
STT3B is in a complex with DAD1 (IntAct/CORUM) [PMID 12887896, 14681455, 27085638, 31831667]; DDOST (IntAct/CORUM) [PMID 12887896, 14681455, 27085638, 31831667]; MAGT1 (IntAct/CORUM) [PMID 12887896, 14681455, 27085638, 31831667]; MLEC (IntAct) [PMID 14681455, 27085638, 31831667]; OST4 (IntAct) [PMID 14681455, 27085638, 31831667]; RPN1 (IntAct/CORUM) [PMID 12887896, 14681455, 27085638, 31831667]; RPN2 (IntAct/CORUM) [PMID 12887896, 14681455, 27085638, 31831667]; TMEM258 (IntAct) [PMID 14681455, 27085638, 31831667]; TUSC3 (CORUM) [PMID 12887896].